# RO5036538-000

Organism: Homo sapiens
Source: Probes & Drugs

Targets (9):
- JAK2 (Janus kinase 2): inhibitor; biochemical pActivity 6.64
- MAPK14 (mitogen-activated protein kinase 14): inhibitor; biochemical pActivity 7.86
- MAPK8 (mitogen-activated protein kinase 8): inhibitor; biochemical pActivity 5.98
- NUAK1 (NUAK family kinase 1): inhibitor; biochemical pActivity 6.31
- MAPK11 (mitogen-activated protein kinase 11): inhibitor; biochemical pActivity 5.85
- MAPK9 (mitogen-activated protein kinase 9): inhibitor; biochemical pActivity 6.33
- MAPK10 (mitogen-activated protein kinase 10): inhibitor; biochemical pActivity 6.66
- MAPKAPK2 (MAPK activated protein kinase 2): inhibitor; biochemical pActivity 7.55
- NLK (nemo like kinase): inhibitor; biochemical pActivity 6.18
